malignant neoplasm of head of pancreas
Homo sapiens, DisGeNET, all sources

UMLS: C0153458
Class: Neoplastic Process

Score 0.1 to 0.3 (11):
- APOE (apolipoprotein E)
- CCKAR (cholecystokinin A receptor)
- CCKBR (cholecystokinin B receptor)
- CDK4 (cyclin dependent kinase 4)
- E2F1 (E2F transcription factor 1)
- EZH2 (enhancer of zeste 2 polycomb repressive complex 2 subunit)
- FLT3LG (fms related receptor tyrosine kinase 3 ligand)
- MTOR (mechanistic target of rapamycin kinase)
- MET (MET proto-oncogene, receptor tyrosine kinase)
- RAD51 (RAD51 recombinase)
- TGFA (transforming growth factor alpha)
